mast cell chemotaxis
Bos taurus, Gene Ontology annotations

The movement of a mast cell in response to an external stimulus.

Identifier: GO:0002551
Parent terms: is a leukocyte chemotaxis; is a mast cell migration
Aspect: biological process
Evidence codes: IEA electronic annotation; ISS sequence or structural similarity

Genes annotated directly (1):
- CHGA (chromogranin A): involved in, IEA; ISS
